glu
Homo sapiens, Harmonizome dataset GeneRIF Biological Term Annotations

Set type: biological term
Association: gene-biological term associations from literature-supported statements describing functions of genes
Measurement: association by literature curation

Genes (28):
- ACE (angiotensin I converting enzyme)
- ADRB2 (adrenoceptor beta 2)
- ALDH2 (aldehyde dehydrogenase 2 family member)
- APEX1 (apurinic/apyrimidinic endodeoxyribonuclease 1)
- APP (amyloid beta precursor protein)
- ATP7A (ATPase copper transporting alpha)
- BEST1 (bestrophin 1)
- CD82 (CD82 molecule)
- COL1A1 (collagen type I alpha 1 chain)
- CYP2D6 (cytochrome P450 family 2 subfamily D member 6 (gene/pseudogene))
- F11 (coagulation factor XI)
- G6PD (glucose-6-phosphate dehydrogenase)
- GBA1 (glucosylceramidase beta 1)
- GLS (glutaminase)
- GSTA1 (glutathione S-transferase alpha 1)
- LDLR (low density lipoprotein receptor)
- LTC4S (leukotriene C4 synthase)
- MCM3AP (minichromosome maintenance complex component 3 associated protein)
- MECP2 (methyl-CpG binding protein 2)
- MEN1 (menin 1)
- NOS3 (nitric oxide synthase 3)
- PARP1 (poly(ADP-ribose) polymerase 1)
- RNASEL (ribonuclease L)
- SET (SET nuclear proto-oncogene)
- SLC6A1 (solute carrier family 6 member 1)
- TFF1 (trefoil factor 1)
- TTR (transthyretin)
- XRCC1 (X-ray repair cross complementing 1)
